GO term: creatine kinase activity
Species: Sus scrofa
Database: Gene Ontology annotations
Description: Catalysis of the reaction: ATP + creatine = N-phosphocreatine + ADP + 2 H+.
Identifier: GO:0004111
Parent terms: is a kinase activity; is a phosphotransferase activity, nitrogenous group as acceptor
Aspect: molecular function
Evidence codes: IBA biological aspect of ancestor; IEA electronic annotation; ISS sequence or structural similarity

Genes annotated directly (4):
- CKB (creatine kinase B): enables, IEA; IBA; ISS (occurs in brown adipose tissue; positively regulates adaptive thermogenesis; part of futile creatine cycle); ISS
- CKMT1A (creatine kinase, mitochondrial 1A): enables, IEA; IBA
- CKMT2 (creatine kinase, mitochondrial 2): enables, IEA
- CKM (creatine kinase, M-type): enables, IEA; IBA; ISS
